GO term: oxaloacetate transmembrane transporter activity
Species: Drosophila melanogaster
Database: Gene Ontology annotations
Description: Enables the transfer of oxaloacetate, the anion of oxobutanedioic acid, from one side of a membrane to the other.
Identifier: GO:0015131
Parent terms: is a C4-dicarboxylate transmembrane transporter activity
Aspect: molecular function
Evidence codes: IBA biological aspect of ancestor; IDA direct assay

Genes annotated directly (1):
- Dic1 (Dicarboxylate carrier 1): enables, IDA PMID:21130726; IBA

Genes annotated directly: enables, IBA (4):
- CG16736 (uncharacterized protein)
- CG6893 (uncharacterized protein)
- Dic2 (Dicarboxylate carrier 2)
- Dic3 (Dicarboxylate carrier 3)
